# dark adaptation (GO:1990603)

Organism: Mus musculus
Source: miEAA, GO Annotations indirect mature

microRNAs (3):
- mmu-miR-124-3p
- mmu-miR-24-3p
- mmu-miR-425-5p
